Organism: Arabidopsis thaliana
Source: Gene Ontology annotations
Aspect: biological process
Evidence codes: IBA biological aspect of ancestor; IDA direct assay

Genes annotated directly (2):
- AT4G08790 (Nitrilase/cyanide hydratase and apolipoprotein N-acyltransferase family protein): acts upstream of or within, IDA PMID:30692244
- AT5G19150 (pfkB-like carbohydrate kinase family protein): involved in, IBA

Further genes annotated to more specific terms (3):
ADK1, ADK2, AT4G04880

GO term: metabolite repair
A cellular process that, through single- or multi-step enzymatic reactions, repairs useless or toxic endogenous compounds, formed as by-products of primary metabolism, by converting them into useful metabolites.
Identifier: GO:0110051
Parent terms: is a metabolic process
Child terms with annotated genes: toxic metabolite repair (3)
